GO term: cell division site
Species: Pseudomonas aeruginosa PAO1
Database: Gene Ontology annotations
Description: The eventual plane of cell division (also known as cell cleavage or cytokinesis) in a dividing cell. In Eukaryotes, the cleavage apparatus, composed of septin structures and the actomyosin contractile ring, forms along this plane, and the mitotic, or meiotic, spindle is aligned perpendicular to the division plane. In bacteria, the cell division site is generally located at mid-cell and is the site at which the cytoskeletal structure, the Z-ring, assembles.
Identifier: GO:0032153
Synonyms: cell division plane
Parent terms: is a cellular anatomical structure
Child terms with annotated genes: division septum (1)
Aspect: cellular component
Evidence codes: IBA biological aspect of ancestor; IEA electronic annotation

Genes annotated directly (1):
- PA3634 (cell division protein FtsB): located in, IEA

Genes annotated directly: is active in, IBA (9):
- ftsX (cell division protein FtsX)
- PA2353 (hypothetical protein)
- PA3110 (hypothetical protein)
- PA3623 (hypothetical protein)
- PA4438 (hypothetical protein)
- PA4539 (hypothetical protein)
- PA4924 (hypothetical protein)
- PA5227 (hypothetical protein)
- rodA (rod shape-determining protein)

Genes annotated directly: is active in, IBA | located in, IEA (6):
ftsZ, ftsA, ftsQ, zipA, ftsW, ftsL
